# heart septal defect

Organism: Caenorhabditis elegans
Source: Alliance of Genome Resources disease annotations
Evidence codes: IEA electronic annotation

Abnormalities in any part of the HEART SEPTUM resulting in abnormal communication between the left and the right chambers of the heart. The abnormal blood flow inside the heart may be caused by defects in the ATRIAL SEPTUM, the VENTRICULAR SEPTUM, or both.

Associated genes (5):
- tbx-2 (T-box protein 2): implicated via orthology, IEA based on TBX2 (Hsa)
- mtrr-1 (Methionine synthase reductase): implicated via orthology, IEA based on MTRR (Hsa)
- crld-1 (Protein disulfide isomerase crld-1): implicated via orthology, IEA based on CRELD1 (Hsa)
- ceh-24 (Homeobox protein ceh-24): implicated via orthology, IEA based on NKX2-6 (Hsa)
- ceh-28 (Homeobox protein ceh-28): implicated via orthology, IEA based on NKX2-5 (Hsa)

Further genes annotated to more specific terms (44):
ced-5, dbl-1, dhp-1, dhp-2, dib-1, egl-17, elt-1, elt-2, elt-4, F26G1.1, hira-1, hlh-10, K03B8.6, K07E3.4, lim-7, mab-9, mks-1, mls-1, mlt-4, mthf-1, myo-2, myo-5, nas-39, nep-1, nep-11,
nep-23, nep-6, nhr-2, osm-1, ptp-2, R08E3.3, sem-4, sex-1, sos-1, ssl-1, tbx-37, tbx-38, unc-33, unc-54, vab-1, ver-1, ver-3, ver-4, wshc-5

Identifier: DOID:1681
Synonyms: cardiac septal defects; congenital heart septal defects; congenital septal defect of heart; heart septal defects; septal defect
Parent terms: is a congenital heart disease
Child terms with annotated genes: ventricular septal defect (32); atrial heart septal defect (27)
